Organism: Homo sapiens
Source: Harmonizome dataset GO Biological Process Annotations 2025
Set type: biological process
Association: gene-biological process associations from curated gene annotations
Measurement: association by literature curation

Genes (372):
AP3B1 MAPRE3 SEC13 AP4S1 HEG1 TIMM44 SNX15 SEPTIN10 RTP2 TMED1 RAB5B VPS26C HPS6 ACD TLK1 NECTIN1 RTP3 AKR1B10 CAPN3 TMED3 TMED5 AP4E1 ATXN3 CNTLN CEP250
DNAJC27 RAB6A ARL11 STX1A RAB38 SNX8 HDAC6 RABL2A OCLN RAB5C ZDHHC3 SQSTM1 RAB23 FOXJ1 ERCC3 DUOXA2 VPS33A VPS35 IFT27 RAB14 RPGR GGA3 WIPI1 ARL17B YWHAZ
HEATR5B ERP29 NPM1 ESAM ARF1 HGS STXBP1 GOPC ARFGAP3 SH3PXD2B AKAP3 ITSN1 CPE AP2A1 DMD STX17 NMT1 HAP1 GRPEL1 STX7 AKAP11 AMN STX12 RIC3 PRPF19
NBEA STX19 RNF26 DNAJC15 PTPRU NIPBL ATG9A VPS26B STK11IP MAPRE1 SEPTIN2 EIF2D STX11 RAP2A TIMM23 ATG4B PARD3 FGF7 ARL6 TMED2 GJA1 ARF3 COPZ1 STXBP3 XIRP1
RTP4 RABL3 PRRT1 VPS45 ARL5C ANO1 VANGL2 STX16 ARL5B ODF2 LAMTOR1 TMED4 SLU7 ARFIP1 STX3 CASK NAPSA SEPTIN3 TMED7 SEPTIN5 ERBIN ARFRP1 BBS2 TIMM21 MYO6
LMNA NBEAL1 IFT22 GGA1 RAB6D USP4 CAV3 SCG5 TIMM17A TMED10 EHD1 SNX31 RAB43 TMED6 JAM3 HSPA9 TNS4 EXOC8 CCDC120 TM9SF3 EGFR VPS29 YWHAG GRPEL2 HEATR5A
DOC2B LRRK2 DRD2 NBEAL2 TIMM50 RAB21 NAPB MARVELD3 ARL4C SCFD2 STXBP2 ZDHHC15 WDR45 PACSIN1 AKTIP SIL1 FBLN5 RAB41 STX10 CORO1B VPS26A BBS4 MOGAT3 TIRAP DNAJC19
WDR11 SHROOM3 YWHAH SEPTIN14 HHEX ARCN1 USH1C TM9SF1 TM9SF4 EMP2 STX6 SEPTIN8 SNX17 AKAP7 IST1 MYO7A COPZ2 ARHGEF2 ROMO1 PHYHIP AP4M1 TSNARE1 NSF NR0B1 FLNA
CELSR1 LAMTOR2 ANK3 WNT5A REEP1 STX1B RTP5 DUOXA1 SNX6 HOOK3 ARL14 NAPG STX4 RAB6C ABHD17A RTP1 AKAP10 ARF6 FHIP1A RAB24 NGFR PTPRK UNC93B1 RAB3GAP2 CEP128
SNX9 CD74 CRACR2A CACNG3 RAB29 ARL5A SNX13 CAV1 KIF3A SUMO1 PEX5 SEPTIN11 RAB5A TBC1D13 COPA CSRP3 BIN3 PARD3B DDX42 MESD TP53 RAB22A RRAGB FGF10 RIC1
USO1 ABCA12 SEPTIN6 ASPSCR1 CLTC BBS7 LAPTM5 GGA2 FHIP1B REXO2 ANKS4B SEPTIN4 SYNRG WIPI2 RAB3IP SEPTIN1 FCN1 SEPTIN12 AKAIN1 CDAN1 AP3D1 TM9SF2 NIN RAB35 CRTAC1
LOC107984156 ATP8B1 PEX14 TSC2 RAB19 ARF4 SEPTIN9 ATG13 POTEF GRID2 RAB18 C17orf75 RAB28 AP4B1 SNX27 STX5 PDCD6 STX2 RABL2B WDR45B CUTA COPB2 SYNDIG1 PEX5L ANK2
COG3 YWHAB GRIN3B KIF13A ARF5 PICK1 NMT2 RRAGC PEX13 ANGPT1 CTTN AKAP4 SPTSSA HOOK2 TMED9 CPLANE2 RAB31 RAB1B ATG9B AXIN2 LAMTOR3 LRBA CD177 SHROOM2 ODR4
WLS ID1 MFN2 CTNNB1 CBY1 HERC2 ARL4A BICD1 CCDC68 STX8 SNX1 COG7 PACS2 YWHAE RRAGD INSC RAB32 VPS13A SCFD1 ATG4D HOOK1 RAB17 VPS33B RAB6B GPIHBP1
TRIM23 RAB20 CTSA NPHP1 VCL CROCC ARFIP2 SEPTIN7 USP9X RRAGA TIMM17B FERMT2 UNC50 YWHAQ ULK1 SEC23IP FAM91A1 PAM16 ARL4D AHI1 RAB1A VIPAS39

Gene list: protein localization
Any process in which a protein is transported to, or maintained in, a specific location. (Gene Ontology, GO_0008104)
Link: http://amigo.geneontology.org/amigo/term/GO:0008104
